negative regulation of inositol 1,4,5-trisphosphate-sensitive calcium-release channel activity (GO:0031586)
Homo sapiens, miEAA, GO Annotations mature

microRNAs (1):
- hsa-miR-133a-3p
